GO term: cytochrome-c oxidase activity
Species: Dictyostelium discoideum
Database: Gene Ontology annotations
Description: Catalysis of the reaction: 4 Fe(II)-[cytochrome c] + O2 + 8 H+(in) = 4 Fe(III)-[cytochrome c] + 2 H2O + 4 H+(out).
Identifier: GO:0004129
Synonyms: cytochrome c oxidase activity
Parent terms: is a electron transfer activity; is a proton transmembrane transporter activity; is a oxidoreduction-driven active transmembrane transporter activity; is a oxidoreductase activity, acting on a heme group of donors; is a active monoatomic ion transmembrane transporter activity
Aspect: molecular function
Evidence codes: IBA biological aspect of ancestor; IEA electronic annotation; ISS sequence or structural similarity

Genes annotated directly (6):
- cxgS (cytochrome oxidase subunit VIIs): contributes to, IBA | enables, IEA
- cxgE (cytochrome c oxidase subunit VIIe): enables, IEA
- cox1/2: contributes to, IBA | enables, IEA; ISS
- cox3: contributes to, IBA | enables, IEA; ISS
- DDB_G0269220 (cytochrome c oxidase subunit VIb): enables, ISS
- cxdA (cytochrome c oxidase subunit IV): enables, IEA
